# AHRR (aryl hydrocarbon receptor repressor)

Organism: Homo sapiens
Source: ChEA3 tissue library, endocrine glands
Content: genes co-expressed with the factor in samples of this tissue

Co-expressed genes (300):
SMYD5, TMEM81, MAGEB3, HS6ST1P1, KLK9, OR7E117P, YY2, RP4-730K3.3, RP11-366M4.11, KATNBL1P6, CGB2, RP1-39G22.4, MTCO1P19, MPRIPP1, RP11-454P7.3, RPL19P11, TRIM60P14, ZNF491, RP11-546B8.3, RCC2P8, REG4, C8orf89, TRIM15, HROB, SNRPCP10,
DYNLL1P1, DASS-312M4.10, H2BP6, RP11-760D2.10, GAPDHP45, AL049758.2, CTC-518B2.8, TAC3, NDUFS5P5, RS1, RP11-147K6.2, RP1-232L24.2, RP4-675G8.3, RP4-604A21.1, RPL12P17, CH17-262O2.1, RP11-757G14.3, MORF4L2P1, KNOP1P5, PRPF4, RP11-325E14.2, EIF4BP3, RP11-807H22.5, OR4C4P, RP11-1082L8.1,
MYO1A, BLOC1S2P1, SNRPCP9, MTND5P8, OR7C1, AIFM2, AE000660.4, RPS5P7, SPINT4, RPSAP40, OR7D1P, KCTD9P4, KHDC1P1, SHISA3, DBIL5P, MTND2P24, OR7E128P, CYMP, CFAP65, RP11-718L23.1, RP11-169K19.1, RP1-66C13.4, OR7E24, CDK2AP2P1, RP11-1042B17.1,
KIAA1586, TMEM31, LA16C-60G3.6, RPL12P35, FAM133CP, SPRR2B, RP11-211A18.1, AC018696.1, RP11-309P22.1, HSPD1P16, ZNF34, MAGEC1, OR52P1, HNRNPCP9, AKR1B10P2, ZNF230, ABCF2, NUS1P1, SATL1, UFSP1, RP11-230C9.1, RP11-586K12.13, SLC25A6P2, GAST, HMGN1P18,
FANCE, RP11-1267H10.2, RPL12P21, STK24P1, DARS2, PPP1R8, MPPED1, HSPBP1, ANP32CP, GOLGA8H, EIF2S3B, RNF113A, DAGLA, ATP5MC2P3, SLC25A5P2, TPMTP1, MTND4P10, DKKL1, SLITRK3, MRPL30P1, ZNF565, SRP72P1, AC006538.4, AC159540.14, FKBP6,
SNAPC2, HBZP1, KLK6, AC243734.1, KRT8P20, ROPN1L, FAR2P4, GZMM, MTCH2, AC114812.5, MOCS1, MRPL53P1, HAUS6P1, COX5BP6, SLC25A5P8, NOP56P1, C1GALT1P2, TEDC2, SPDYE7P, PSORS1C2, NCCRP1, MTND5P29, TGFBRAP1, SUPT16HP1, RP1-182O16.2,
CEMP1, TYRP1, RP4-614C10.3, TMEM201, RPL7L1P10, ARPP21, ZNF25, SRSF12, RP11-416L21.2, AC092580.1, RP11-1084A12.1, FAM86HP, SLC9A8, ZNF354A, AC005262.4, RP11-475I24.1, RP11-574M7.1, FABP1, MCAT, STX1A, REM1, ZFR, SESN1, THAP12P9, SIGMAR1,
PNMA5, BTF3P12, B4GALNT1, HMGB1P31, CA9, RP11-452G18.1, PHF5A, NPM1P19, RUSC1, NRBP1, SP6, SLC25A6P5, YARS1, GPR37, ZNF763, AP000357.4, CIP2A, AWAT2, ZDHHC9, PARS2, TNPO1P3, PCDH19, RAB2A, PDPN, PIMREG,
POLH, RAD18, GATB, NUTF2P6, GGACT, CLYBL, RPS2P2, ZNF597, CNRIP1, RAB39B, TTK, GDI2P1, ZNF79, ZNF282, ALPG, TARS1, CDC45, RP11-12A20.7, RAB14, DHDH, GRAMD4P7, CNN2P6, CD276, MTND2P38, VTA1,
TCF12, ERCC2, RPUSD1, RNMT, HAUS6, AGTR2, RP3-375P9.2, MSH2, RAD54B, PLAC8L1, ARMC6, PEX14, PPIAL4F, GET3, PSMC4, FAM219A, ZFHX2, DDX47, RIMS3, RPL23AP38, EFNA3, VSIG10L, FBXO22, GEMIN5, RPL21P110,
ST7L, ST3GAL3, VPS37D, CH17-431G21.1, SAAL1, TLCD1, MRTO4, ARFIP2, TFAM, DUSP8P5, XRN2, ATAD3A, IL12RB2, RP11-78H18.2, DUXA, WASF1, ZMYND19, SMNDC1, LSG1, ZNF697, CDCA8, PES1, TTF2, VPS45, FARSA,
ZC2HC1A, NECTIN1, JRKL, BRINP1, GATAD2A, CAP2, SLC6A5, RP13-228J13.5, COMMD5, SUV39H2, IKBKG, SLC25A22, KCNIP1, C1orf87, KLHL18, LINC02693, MARK4, AKAP8, TICRR, ZMYM1, SUPT16H, FBXL9P, ITLN1, CEACAM3, WDR36
